# inorganic ion homeostasis

Organism: Saccharomyces cerevisiae S288C
Source: Gene Ontology annotations
Aspect: biological process
Evidence codes: IEA electronic annotation

Any process involved in the maintenance of an internal steady state of inorganic ions within an organism or cell.

Genes annotated directly (3):
- COT1 (metal cation transporter COT1): involved in, IEA
- MSC2 (metal cation transporter MSC2): involved in, IEA
- ZRC1 (Zn(2+) transporter ZRC1): involved in, IEA

Further genes annotated to more specific terms (126):
VCX1 ZRT3 ENA5 SCO2 SMF2 YFH1 MNR2 ISU2 ATM1 GRX3 MAC1 SLF1 IZH2 TMN2 FRE5 SPF1 CCC2 UTR1 VHC1 ICE2 SIT1 GEF1 GRX4 COS3 GMC1
GEX2 JAC1 SYG1 ARH1 OCT1 YCX1 FRE3 GRX6 ATX2 FRE4 HHT2 CRZ1 COA6 VTC2 PGM2 IZH3 FRE7 CTH1 FTH1 TRK1 SCO1 AFT2 ENB1 TIS11 YNR021W
PMR1 ISU1 MDM38 VAM3 CSG2 SOD1 ARN2 AIM14 FRE8 FRE6 LSO2 MAM3 BOL1 VMA3 ICS3 CCC1 FET5 GRX7 MMT2 ATX1 EMP70 VIP1 HAA1 ALR2 FRE2
PPZ1 ERV1 KCS1 MGA2 ENA2 BOL2 PIC2 PER1 PMC1 NYV1 GRX5 MTM1 ENA1 TRK2 LSO1 ARN1 HHT1 PPZ2 VTI1 GEX1 ALR1 MMT1 ECM27 MCO10 GGC1
VTC5 VTC3 NHA1 VAM7 IZH1 FET3 FLC2 GDT1 IZH4 NFS1 TOK1 SMF3 HMX1 VMA2 YPK9 YKE4 ERG29 TMN3 SMF1 VNX1 CTR2 CUP2 FRE1 SSQ1 BOL3
AFT1

Identifier: GO:0098771
Parent terms: is a chemical homeostasis
Child terms with annotated genes: intracellular cobalt ion homeostasis (1); intracellular iron ion homeostasis (62); intracellular zinc ion homeostasis (12); magnesium ion homeostasis (4); phosphate ion homeostasis (6); copper ion homeostasis (21); manganese ion homeostasis (11); calcium ion homeostasis (25); potassium ion homeostasis (7); sodium ion homeostasis (3)
